Human immunodeficiency virus type 2 (ISOLATE D194): curated Gene Ontology annotations
Source: UniProt-GOA
Evidence codes: ISS sequence or structural similarity

host cell plasma membrane (cellular component, GO:0020002)
- gag (Gag polyprotein): located in, ISS

virion membrane (cellular component, GO:0055036)
- gag: located in, ISS
